Organism: Homo sapiens
Source: Enrichr library Cancer Cell Line Encyclopedia
Set type: genes highly expressed in a cancer cell line relative to other lines
Resource: https://portals.broadinstitute.org/ccle/home

Genes (110):
ABITRAM, ADH1A, ADH1C, ADH7, ALDH3A1, AMDHD1, ANKS6, ATP10B, BARX1, BCO2, CAND1, CCNB3, CCT2, CLCA2, CLDN8, CNOT2, DEFB1, DMRT2, DSG3, DUOX1, DUOX2, DYRK2, ECM2, EGFL6, ELP1,
ERP44, ESRRA, EZHIP, FANCC, FGF19, FOXL2, FRS2, FZD10, GALR2, GBP6, GCNT3, GDPD2, GJB6, HR, HTRA3, IL20RA, IPPK, IRX4, KLK10, KLK11, KLK13, KLK8, KRT1, KRT13, KRT4,
KRT5, KRT6A, KRT77, LHX6, LOC100506245, LOC146336, LOC440173, LOC728978, LTB4R, LTO1, LY6D, MAB21L3, MUC4, MYO3A, NADSYN1, NMRAL2P, NR2E1, NUP107, OTULIN, PAX9, PHF2, PKP1, POLR2J4, POU2AF3, PPFIA1,
PRR18, PTH2R, RAB3IP, REEP4, RPTN, RYR1, SCGB1A1, SERPINB13, SERPINB3, SGCG, SLC35E3, SLC60A1, SLU7, SOST, SOX15, SOX7, SPRR1A, SPRR1B, SPRR2A, STATH, STRAP, STX17, SUGT1P3, TGM1, THBD,
TMPRSS11D, TP63, TRDN, TRMO, TSTD2, UCP1, YEATS4, ZNF189, ZNF219, ZNF750

Gene set: TE14 OESOPHAGUS
